positive regulation of extracellular matrix assembly (GO:1901203)
Rattus norvegicus, miEAA, GO Annotations indirect mature

microRNAs (1):
- rno-miR-101a-3p
